# MP:0001259 abnormal body weight

Organism: Mus musculus
Source: Enrichr library MGI Mammalian Phenotype 2017
Set type: genes associated with a phenotype

Genes (22):
Bad, Crh, Fgf21, Ghr, Gnas, Htr4, Il6, Lep, Mecp2, Ndufs4, Npr2, Npy5r, Papss2, Per1, Per2, Ggt1, Plg, Ppargc1a, Pyy, Serpine1, Socs2, Zmpste24
